Organism: Mus musculus
Source: Enrichr library MGI Mammalian Phenotype 2017
Set type: genes associated with a phenotype

Genes (10):
Cdh23, Grxcr1, Hmx3, KCNE1B, Kcnj10, Myo6, Myo7a, Slc26a4, Tmc1, Ush1g

Gene list: MP:0004331 vestibular saccular macula degeneration
